# Gm13605

Organism: Mus musculus
Source: miEAA, NPInter mature

microRNAs (43):
mmu-miR-10a-5p mmu-miR-10b-5p mmu-miR-129-2-3p mmu-miR-137-3p mmu-miR-149-5p mmu-miR-188-5p mmu-miR-1962 mmu-miR-199a-5p mmu-miR-199b-5p mmu-miR-1a-3p mmu-miR-204-5p mmu-miR-206-3p mmu-miR-211-5p mmu-miR-216a-5p mmu-miR-216b-5p mmu-miR-22-3p mmu-miR-24-3p mmu-miR-302c-3p mmu-miR-328-3p mmu-miR-335-5p mmu-miR-338-3p mmu-miR-339-5p mmu-miR-346-5p mmu-miR-370-3p mmu-miR-378a-3p
mmu-miR-384-3p mmu-miR-411-3p mmu-miR-485-5p mmu-miR-5124b mmu-miR-532-5p mmu-miR-542-3p mmu-miR-551b-3p mmu-miR-6339 mmu-miR-6349 mmu-miR-6361 mmu-miR-6369 mmu-miR-6382 mmu-miR-6395 mmu-miR-6410 mmu-miR-6413 mmu-miR-670-3p mmu-miR-7229-5p mmu-miR-7670-3p
